# skeletal muscle cancer cell

Organism: Homo sapiens
Source: Harmonizome dataset TISSUES Text-mining Tissue Protein Expression Evidence Scores
Set type: tissue
Association: protein-tissue associations from automated text-mining of biomedical literature
Measurement: association by text-mining

Genes (1646):
PTH, EWSR1, MMP2, FLI1, MMP9, TP53, PTHLH, G3BP1, FN1, BGLAP, MMP14, ALPL, ALPG, ALPP, PLG, PLAU, TIMP2, CASP3, SS18, AKT1, SEBOX, TNF, JUN, MMP1, BAX,
TIA1, TGFB1, RHD, MMP13, TIMP1, VDR, SEMG1, IGF1, MDM2, IL1B, IGF1R, HRAS, RUNX2, ANXA5, PARP1, CDKN1A, TNFSF10, SPP1, PABPC1, MMP7, IL6, CCND1, FOS, YBX1, PON2,
SRC, MTOR, BMP2, H2AX, TSPO, CASP8, POLR3F, RECK, ABCB1, HDAC9, RB1, TNFRSF11B, IL1A, MCRIP2, PTH1R, VEGFA, EIF2S1, BCL2L1, CASP9, PTGS2, RTN4R, BIRC5, CD44, TDRD3, MAPK8,
FGF2, SSX1, ABCA1, ACP3, FLNA, CDKN2A, FURIN, COPB2, CALCA, BCCIP, RAC3, RAC1, TFPI2, STX18, KRAS, CDK4, XRN1, SERPINE1, PTCD3, TMEM161A, DHFR, STAT3, EIF4E, DCP1A, IGFBP5,
CHRNA4, SCARB1, LAMP1, EGFR, ITGA2, NFKBIA, SPARC, FASLG, STAT1, NR3C1, CDK2, MMP3, NOS2, ELAVL1, BECN1, FUS, INS, DCN, RBM42, PLAT, LPL, SOD2, LOX, NRAS, PHEX,
ESR1, CD99, HIF1A, RTN4RL2, RASA1, IFNA1, SDC2, VCL, TOP1, ADCY2, ALB, RB1CC1, ATM, ROCK1, USP10, APOE, CARD17P, SCG3, IGFBP3, HSPA4, ZNF395, MAP3K5, IL2, ZHX2, RDM1,
ADAMTS4, JAK1, RAD51, MPZL1, SP7, HSP90AA1, IBSP, SOST, CCNB1, ACAN, SUGT1, SGCD, BMP1, DCP2, MMP10, RAB6C, LDLR, TRIM44, CD9, H3-7, ICAM1, IGFBP6, COL13A1, ITGA11, H3-3B,
H3-3A, PDGFB, XIAP, CCN1, MATN3, GJA1, FGF1, CTSB, ADAMTS3, GPI, ADAMTS9, EGR1, IGF2, ANPEP, CHEK1, ZNF43, BMP7, TNC, CAT, GNRH2, JAK2, MYOD1, DDX6, GLI2, PLK1,
CENPC, CDC42, AMFR, HLA-B, ROCK1P1, HPSE, GLB1, CDH2, MET, CREB1, POLI, TIAL1, SSX4, SSX4B, EZR, POT1, PTCD1, TXN, HAS2, CD4, BGN, VAMP4, CSN1S1, SH2D1B, CDK6,
WDR48, TNFSF11, H2BC26, H2BC18, COL1A2, H2BC9, H2BC5, HPRT1, MYO5A, TCF25, H2BC1, LAMTOR1, DECR1, S100A4, ARPC1A, INSR, LPA, ETV4, CXCL12, FGF23, MYC, ACTG1, SPATA13, SH3D19, TF,
CDK1, GHR, CD36, SCARB2, H2BC7, H2BC4, TARDBP, TYMS, DNTT, CXCL6, CSF2, CDH1, MAPK3, TLR4, DNAH8, HPX, TGFB2, EIF2AK3, MIR145, FZD10, TYK2, CENPV, LSM14A, JUP, GSTM4,
FADD, MYOG, H4C3, H4C2, H4C1, H4C6, H4C5, H4C4, H4C12, H4C11, H4C9, H4C8, H4C15, COL1A1, H4C14, IFNB1, H4C13, H4C16, SOX9, CALM3, CALM2, CALM1, GPR176, ARHGAP31, DDX19B,
PPARG, NACA3P, SP1, TOMM34, ZNF384, MMP16, TIMP3, ESS2, STAT2, KLRK1, DRAM1, BMP3, NLE1, CCN2, TNFRSF10B, ATG5, MTBP, RAD52, CIITA, EIF4G1, POM121L7P, HMGN5, ADAM12, F3, SSPN,
HDAC1, LSM14B, OSM, USP1, GATD3, P2RY2, SAMD4A, ITGBL1, IGHV3-30, PTEN, PHC3, PTPN3, TMBIM6, TFAP4, PAX3, TERT, OS9, ADAMTS5, SERPINB2, AP2A1, ELANE, RNASEH2A, ESR2, CEL, PXN,
VCAN, ATF2, AXIN2, PCNA, GSTA1, CDO1, ATG7, ALOX5, SERPINE2, PLOD3, HGF, ACTB, NPTX2, HMGB1, TFRC, HDAC4, THBS1, TNFRSF10A, AFAP1L1, MRC1, COL24A1, PRKDC, GSTA2, PTGDS, TLE1,
CXCL8, MBD3, AURKB, ANXA2, HAMP, SIRT1, PRR11, MCRS1, CAPRIN1, KCMF1, ISG20, MAPK9, VCP, CCL2, PPP1R15A, ETV1, CA9, MYEF2, EIF2AK4, DYRK1B, CTSD, GSTA3, AXL, WNT5A, GSTA4,
ECT2, SLC40A1, SEC14L1, BMI1, CALCR, AIFM1, FBLN5, APOB, LRP5, ILK, BCL2, ETS1, LAMC1, CTSS, WASF1, COL2A1, RASD1, FDPS, NIBAN2, TIAM1, CCR1, TBX1, IGFBP4, COL11A2, RHPN1,
NUCLEOLIN, PON1, GLI1, CLTCL1, KLHL25, TNFRSF1A, DKK1, IMPDH2, LGALS3, RAP1A, CHERP, YY1, IRF1, TLR3, SLC52A2, MMP17, TSPAN4, IKBKB, DMD, CTRL, KNG1, STX6, ARFIP1, SQSTM1, TSPAN1,
OGN, ECD, NGF, USF1, IL10, P4HB, MED31, MSN, ERN1, FBXO9, EIF3CL, WRN, HDAC6, PLA2G1B, CXCR4, CCL8, LOXL3, GDF2, RGS2, IL18, ARSG, FLT1, DNMT3B, COL11A2P1, BMP4,
PDCD5, PTGS1, CHRNA1, LUM, ING2, WRAP53, VSIR, SDC1, APAF1, COPS3, ENDOG, APOA1, RNASEL, LTBP3, BIRC3, CASC3, NABP2, CD226, ENO2, CAV1, TMOD4, GLMP, AKAP12, GADD45A, EDNRA,
LPAR5, TRIO, HDAC11, RAD51C, ROCK2, HSPA1A, AP3M2, GAPDH, ADAMTS1, CENPB, EIF4EBP1, PDGFRB, ABCC3, FTL, WNT3A, B3GAT1, KCNN1, LIG4, SCG2, HEY1, LRRN3, RPSA, MBOAT2, HAS1, GYG2,
FPGS, CCL13, ITGAM, FTH1, CGB7, P2RX7, HSP90B1, DBH, RPS6KA1, KCNN2, APOL6, CGB5, B3GNT6, IFIT1, ERBB2, PRRC2A, BCL2L11, TMPRSS15, RIGI, SGCA, MRM2, FTSJ1, TKTL1, SYNCRIP, KDM1A,
MAPK14, EDNRB, ZBP1, CDKN1B, AP2B1, COMP, ABCG1, NGFR, ULK3, PROM1, BTN3A3, RPL26L1, ZNF253, PDE7B, ID2, CGB3, SDC4, CGB8, KANK2, KCNN3, DHX36, WEE1, LHFPL6, FTSJ3, ENO1,
NANOG, MTMR12, CD34, MVP, IRS1, GAK, E2F1, PNPLA4, CHST11, FGFR2, GRIN3B, PPARA, ASRGL1, RPS16, HGS, MFN1, PTBP2, G3BP2, ANTXR1, HSPD1, ARHGAP25, LIG3, GSTT2, NID1, DDX42,
SERPINB10, ING3, CCN3, ASNS, LAMC2, ITGB1, CCNG1, CCR5, ZMYM3, GSTT2B, ODC1, THBS3, RDX, EIF3C, MSC, ADAMTSL1, DCK, PLA2G2A, NR0B1, TUG1, PGAM5, RELA, EZH2, RUNX1, DUX4L6,
ATF6, PRDX5, NOTCH1, SRP9P1, SRP9, PTPN11, ITGA4, CASP6, HNF4A, ANGPTL2, JDP2, EPHA2, CCN4, PHLDA2, LYN, CASP7, THY1, STAG2, FGFRL1, RPS3, ITGA3, ACTA1, CREBBP, MTF1, DUX4L8,
DOK2, BTN3A2, ITGA6, CD63, MIR183, ITGAV, AGER, CDON, SNHG12, MTAP, CHRNE, SNIP1, MIR190A, AGO2, CSK, KIF5B, IL4, DVL3, MAGEA10, CD55, TOMM20, CD248, SMAD2, CREB5, LAMB2,
TH, GPC3, MGP, PTBP1, GAGE1, BMP5, CTSL, UNC50, TKTL2, ENAH, SLC25A16, RAB27A, MSTN, MMRN2, EIF2AK1, KDM4D, TYRO3, MPG, MYD88, TLR9, CCL15, DAXX, XAGE1B, P3H2, PGK1,
DNASE1, MUSK, MYBL2, GAB1, SSX3, TLR2, F2R, WIZ, RUNX3, CENPS, PBK, VCAM1, SMPD2, VWF, CCL3, C19orf48P, HSPA1B, PRMT1, ZYX, DSG2, HAT1, MMS19, MAP4, OSR2, SPATS2L,
MGAM, CALR, RALA, CSF1R, THRSP, ERG, MIR17, CTSK, RAC2, TGFB3, GNG12, B4GALNT1, XBP1, LIMK1, CHGA, BAIAP2L1, DDR1, SUCLG2, ZBTB7A, LDB3, HSPG2, TNFAIP1, EDN1, FGFR1, MGAT5,
ARID4A, CARMIL1, CANX, PRF1, NOTCH2NLA, RIPK3, PDZD4, APBB2, UTRN, RTKN, NOTCH2, MYBBP1A, MPO, PLET1, CD80, KCNIP4, WT1, ABCG2, CNR1, ZBTB18, FBN1, MAP2K1, ERVW-1, EIF4H, BCAR1,
DAZAP2, PLK4, HDAC5, RIPK1, MMP15, HBEGF, LGALS4, PSMC6, JUND, BMF, CDC25A, F2, DNASE1L3, LAMA4, SP110, RPL7P32, RPL26, MERTK, IGFBP1, SLC7A5, NHERF1, MDK, EPHB4, SDCCAG8, MICB,
LYZ, HHAT, C8A, ADRA1B, ADRB2, HRH1, ADORA1, PGR, PAX7, TNK2, APLP2, SLC25A37, PVR, SLC10A3, RPS5, RGS8, SLC10A6, SRSF1, BBC3, SLC10A4, MDM4, PRPS1L1, WDR20, GGH, PDGFC,
MYF6, PIGF, PRPS1, RAPSN, TRIM24, PTK7, RRAS2, MLNR, EPHA3, MMRN1, ADGRE5, ITGA7, ACOT1, SSTR5, GYG1, TNFRSF10C, EEF1A1P6, SFRP5, SIM1, SST, CLSPN, MIR130B, SFRP1, SKP2, FAXDC2,
TMSB15A, KCNA5, CD177, ADRB1, MAP3K14, FADS1, IFIT2, HNRNPA1, XRCC2, MYOCD, PRELID1, CEACAM1, UHRF2, TRIM5, XPR1, RAD17, ARHGAP24, CETP, CTSG, BARHL1, RNF17, MYCN, APRT, VAMP7, P4HA1,
PACSIN3, GOLPH3L, SREBF1, PEF1, FERMT2, XAF1, LAMA5, MMP26, MGST1, LAMB3, TMPO, CASP8AP2, KIF2C, TENM2, ACVR2B, ZRANB2, GCA, ETF1, NNAT, ATF4, METAP2, AR, RPLP1, MDC1, SH2D3C,
WFDC1, RHAG, NAP1L4, CENPA, SMARCA4, DSP, DAP3, SFRP2, COL11A1, HLTF, PAWR, SERPINB1, NAB1, BCL2L13, CAPN5, TES, GBP2, LYRM1, JAM3, MAP3K2, TLK1, MMP25, ABCC1, KRT75, FBLN1,
CD53, LOXL2, TBX22, ARID5B, GPC5, CDKN2C, PDLIM5, EMILIN1, SRF, LPAR3, NF1, PLCD1, TFAP2A, TNFAIP3, PIAS2, ATP1B4, TLCD3A, TNS1, EXOSC8, NME1, NT5C2, GRB2, IGLV2-8, NKX6-2, LOXL4,
BCKDHB, GHSR, ABCB5, UTS2R, HNRNPD, DPYSL3, CXCL14, FCF1, MRPS7, UTS2, EPS15, GRM8, AARS1, KAT2B, SMARCB1, F9, IRS2, ATP2A2, EEF1A1, CSPG4, XAB2, PLD2, PDZK1IP1, TMSB4X, EIF3M,
GRIA4, GRN, RPIA, DVL2, WNT2, MICA, GNA15, CARM1, CCND3, GNA11, ELAVL4, SUOX, TAF15, CTNNB1, ZNF77, DDIT3, ENG, COL14A1, CA2, CPEB1, SET, CIRBP, NACC1, GCNT4, ELAVL2,
FOXO1, BAG5, KDM4B, RPH3A, SFMBT1, CYP4V2, MB, PTPRN, KHSRP, MYCL, VAMP8, COL19A1, ESD, LRIG1, BRCA2, ARHGEF2, ATXN2, SETBP1, MIR93, SLC28A2, CELF1, CPEB4, BRD3, PIF1, CT45A1,
PIK3CA, TP53INP1, SERPIND1, TDP1, GPC1, SERBP1, TSPAN2, IFNA2, PACS1, ANGPTL1, XRCC3, TNIK, CDK19, IL15, BIRC6, PITPNM1, HNRNPA3, SLAMF6, TERF1, CCND2, GCNT1, SCYL1, TAPBP, EIF4A3, PI4KB,
SLC29A3, ADRA2C, KMT2A, GCNT2, EIF4B, EIF4A1, RPL30, UBASH3B, MAGOH, PQBP1, MUC15, STAU1, DDX39A, LSM1, PCSK6, RACK1, CKM, CPE, SLC1A3, METAP1, PRPS2, ELN, SGCG, ART3, ATE1,
SLC10A1, MAGOHB, ASPN, RAB3GAP1, RXRA, SLC35B2, DVL1, MAEL, PUM2, EDAR, MAEA, ELOC, PUM1, MX2, EIF3F, PIDD1, HIVEP2, DERL1, MSI2, UFD1, DDX1, CAMKV, KLK4, NOTCH3, PMAIP1,
SLC1A2, KDR, CAPN7, DACH1, UBQLN2, MIR21, STX7, TFAP2B, CTNNA3, ADAMTS20, HSD3B2, ADA, SGPL1, SFTPA1, STX3, ITM2A, PYY, MID2, DAG1, NME3, NME4, DNASE2, BDKRB2, SPAG5, MYDGF,
MYF5, PLAGL1, FASN, CTNNA2, ADK, DNMT3A, TFE3, NOTCH4, FZD1, TRAF3IP2, VEGFD, FADS2, BDKRB1, MZF1, PEX14, CD81, IPO9, DES, EDN3, DGCR8, HAS3, SCN3A, PID1, SV2C, KCNMA1,
TP73, SLCO4A1, SSTR3, MIRLET7E, CYP2J2, ARHGEF1, SLCO1C1, CHAD, ADRA1D, SMARCE1, FER, PYGB, UAP1, PYGL, GSS, PYGM, PDGFRA, GRIK4, MLN, DNM2, RPL32, ADAMTS16, EYA3, CBX3, CDC37,
SMARCA5, CIDEC, LIFR, XPO1, CAPN2, GPR78, UCN2, IFNA8, CHST15, PRC1, ITPR3, MBD4, ULBP2, ADRA1A, CYP17A1, PYROXD2, MX1, GADD45B, ADAR, TAT, ETV5, SH2D4B, STOML2, ZIC1, PNPLA3,
EEF1B2, RARB, MLC1, DCTD, GYPA, CHST10, DNMT1, RHEB, TGFBR2, PEG3, ENPP2, FZD3, RNASE2, SMUG1, AOC3, LCTL, CRK, FGFR4, DAND5, ZEB2, STK24, SNAI2, ACVR2A, EFNA5, HS3ST1,
PRL, PCDH7, NPY, LIPI, CBX5, SYCN, MATN1, EEF1D, ARPC5, FIP1L1, ANG, ELAVL3, TOP2A, NFIB, AHCY, FOXP1, HLA-DMA, MCC, COL3A1, BCL2A1, ACHE, TSFM, NFIA, KLF2, IGHV1-2,
TNFRSF14, CREM, U2AF2, FRS2, ARID1B, YES1, LTBR, ADD1, SMARCA2, REST, PTK2, CA13, HNRNPK, LPP, ARSH, CUL2, YEATS4, SGK1, TAGLN, EIF5A, ACOX1, P3H1, APOBEC3B, CYP20A1, BCOR,
DIABLO, PLA2G6, ELOB, ATRX, MECP2, BCL10, ZKSCAN7, MCM7, PDCL2, GGA3, CNGA1, ASAH1, MIR185, STK11, PPP2R3A, TFEC, EIF5, SIGLEC10, KRT6B, ANO2, SYT3, C5, CLDN3, AP1M2, RPS6,
CCT5, ULBP1, XRCC4, DNASE1L1, ADGRG1, RBP3, CAPN3, AP2M1, FXR1, ATF3, BICD1, VAMP3, CNP, SGCB, MAGEC1, SGCE, MAGEA4, JARID2, SON, RXRB, RAB3D, GLS, GGA1, HELB, CACYBP,
PNPLA2, PLEK, CNN1, PRKCD, STEAP1, ZC3H12A, CLDN4, AAAS, TNFSF9, TBXAS1, ATG4B, JAG1, MC1R, ERCC6, PHLDA1, WNT2B, DKK2, SYTL4, SRSF3, STK26, FRY, FXR2, DENND2B, PAM, MORF4,
USF2, PIR, NBPF10, MLX, CSNK2B, ANGPTL4, RRM1, PIAS4, AICDA, XYLT1, LTA, MIR100, IFT88, MMP28, POPDC1, GLS2, WNT8B, RBMS2, HDAC2, IGF2BP1, OXTR, PLS3, PCBP2, RFC2, KRT15,
MAGEA1, IHH, SRSF2, ADGRG6, CASP10, HINT1, KRT6A, COL9A1, SAG, HMBS, RAB27B, SMN2, CDSN, HDGF, SYNJ1, MKNK1, SKP1, ZFP36L1, CFD, LCMT2, CHGB, TFEB, KPNA2, VEGFC, TRNAU1AP,
AMBP, ZNF629, ZNF763, ZNF501, PEX19, TNFRSF13B, ZNF569, PDE1C, CREBZF, USP18, CISD1, RASSF3, PLAA, SOX21, MIR31, SCN8A, TRIM47, IL6ST, NPAS4, KCNA4, DLL1, ZNF44, E2F4, KHK, SCUBE3,
IRF6, SREBF2, SYT7, REEP5, MED14, KLF6, ATG14, RARS1, MIR22, LONP1, DKKL1, TOPORS, PRKCA, ANXA7, MEA1, SCN10A, MLPH, KCNA3, IRF4, PATZ1, ZNF436, VIM, AKT2, BCL6B, MSI1,
ARHGDIB, HLA-A, DHPS, OGT, AFP, ITGA2B, CDKN2B, CCNH, DSC2, TXN2, WNT10B, VLDLR, GNRH1, ABCC2, PSMA2, LTBP2, SOX4, WNT11, CDC20, RPN2, CBX2, RPS19BP1, PRAME, COL5A1, CPLX2,
IFI16, MEFV, MIR133B, SHOX, ZFX, SLC39A8, BCR, TMEM245, BCL11B, HSD17B4, PDCD4, SULT1A3, CCKAR, SLC67A1, ZFP36, LRP6, SGSH, EPAS1, DOCK4, UQCRC1, PCCA, PAF1, SNAP23, PARVA, TYMP,
LIG1, ST13, MLKL, ID1, MMP19, GRIN2D, SERPINC1, IDH1, PDE7A, SULT2B1, NOG, SGCZ, RASIP1, CCKBR, SASH1, HLA-G, LGALS3BP, TRAP1, PPP1R12A, NAV1, RO60, TWIST2, CHMP1A, TDP2, PRMT5,
EFNA1, KMT5C, CHST3, NHP2, DYNLRB1, AGO1, TWIST1, TACSTD2, EVL, EXTL2, KRT5, HK1, MECOM, MXD3, TUSC3, ROR2, NUMBL, CLGN, HDAC3, CTNNAL1, PSMC5, COA8, RBM14, FGF11, BMP6,
PRMT6, CAPN6, SMG1, RHOJ, NCS1, FAIM, HMGA2, COL10A1, BIRC7, MSX2, KLF10, RET, MRPL58, MIR217, RLIM, KLK15, RALBP1, LIPE, MED19, LDHA, GOT2, TNFSF13B, IFITM2, HINFP, CCNF,
TSN, CETN1, ACTN1, MSH2, PROS1, SERPINB6, SIAH1, CUL4B, MIR210, MUS81, APP, CD82, DYNC1H1, SYN3, CDC25C, MTX2, DUS2, SLC75A1, FMOD, GDF15, PRIMA1, CXCL5, OPRM1, SLC22A3, ACTN2,
GRB7, SOX10, PTPN12, CD83, MAP3K20, EPHB2, DSC3, NEU2, PDE1A, NSF, DAPK2, TGOLN2, MAPT, SNW1, GNAQ, ENOX1, SSR2, HRH4, LZTS1, HSPA5, ADORA2A, CD6, GPANK1, KCNJ8, PRODH,
ULK1, RASSF1, SERPINA5, SPRY1, MT3, SHARPIN, TSPAN8, TTN, PAX5, LINC00207, CLTC, ANK1, RPS18P12, UPF2, SSBP1, MRO, MAGEA3, TNFRSF1B, CYP1A1, CXCL16, KDM3A
